# mmu-miR-1249-3p

Organism: Mus musculus
Source: DIANA-TarBase v9

Targets supported by HITS-CLIP (13):
Actr2 Anxa1 C1qa Ccdc127 Cltc Fbxw11 Iqgap1 Lcp1 Pafah1b1 Srsf6 Syncrip Uri1 Wwp1

Targets supported by qCLASH (24):
Acadm Anp32b Cpsf3 Ddx18 Fau Grk1 Hmgn1 Hnrnpa0 Hnrnpul2 Kmt2d Laptm4a Mbd2 Mtrex Prkaa1 Psip1 Rpl22 Rps16 Rps25 Rps6 Sez6l Tmem245 Tmem38b Tnpo1 Tomm20
